Organism: Schizosaccharomyces pombe
Source: PomBase single-locus phenotype annotations

Genes whose perturbation gives this phenotype (2):
- dlc2 (dynein light chain Dlc2): dlc2delta (deletion, Other) PMID:11907273
- dlc1 (dynein light chain Dlc1): dlc1delta (deletion, Other) PMID:11907273

Phenotype: decreased meiotic recombination during zygotic meiosis
A cellular process phenotype in which the occurrence of meiotic recombination is decreased during a zygotic meiotic nuclear division. Zygotic meiosis takes place immediately after conjugation and karyogamy, without intervening vegetative growth and division of diploid cells.
Identifier: FYPO:0004089
Synonyms: decreased meiotic recombination in zygotic nucleus; reduced meiotic recombination during zygotic meiosis
Parent terms: is a decreased meiotic recombination
